phosphatidylserine decarboxylase activity
Caenorhabditis elegans, Gene Ontology annotations

Catalysis of the reaction: H+ + phosphatidyl-L-serine = CO2 + phosphatidylethanolamine.

Identifier: GO:0004609
Parent terms: is a carboxy-lyase activity
Aspect: molecular function
Evidence codes: IBA biological aspect of ancestor; IEA electronic annotation

Genes annotated directly (1):
- psd-1 (Phosphatidylserine decarboxylase beta chain): enables, IEA; IBA
